Transcription factor: TCF20 (transcription factor 20)
Species: Homo sapiens
Database: ChEA3 tissue library, skin
Content: genes co-expressed with the factor in samples of this tissue

Co-expressed genes (300):
CNOT1 CHD8 BCR ITPR3 HUWE1 PLEKHG3 MARK1 MAP7 STRN RCC2 FAT2 ZNF609 MARK2 KIAA1671 PTPRF KDM5C AFDN MFN2 ACACA FLNB NSD1 ARHGEF34P ESRP1 GTF2I NOTCH1
MTOR SUN1 CTNND1 LRBA RCOR1 ARHGEF5 CMTM4 KDM1B EP300 SMURF1 ZFYVE9 MAP3K9 PDS5A SOCS7 ADAM17 PATJ SREBF2 COL17A1 TRAPPC10 PDE7A BNC1 FGD6 CDH1 WNK1 RPS6KA1
NECTIN1 MICAL2 DIP2B KHNYN CAMSAP1 CERS6 CRYBG1 CELSR1 TP63 NCKAP1 UBN1 ZBED4 CSDE1 NOP9 UBQLN1 BLTP2 AMER1 HK1 DDR1 MYO18A PTBP3 ATRN EPHB4 ICE1 CDC42BPB
EGFR NCK2 PARD3 AHNAK2 ARHGAP35 BAIAP2L1 ATP2A2 FAM169A ANAPC1 SACK1H TMEM63B NUP205 KDM3B HTT CLSTN1 NHSL3 CLASP1 CDH3 XPR1 EIF4H ECPAS TJP2 GTF3C1 SPEN ATXN1L
SP1 NLRP3P1 YWHAG JAG2 MIB1 PKP2 SMARCC1 UBE3C N4BP1 EPB41 TBC1D14 EEF2 PLXNA2 FNBP1L WASF2 GALNT3 SPTAN1 FAT1 MTA2 COL4A6 ITGB4 RP11-17P16.2 SEC16A LMTK2 APP
PLEC DSG2 SPINT1 F11R MCL1 ZNF185 RP11-797H7.1 BAZ2A EHF FHIP1A ITGA6 RBBP8 FMNL2 ARF3 DSG3 EFNB1 LAMA5 MTSS1 SPINT2 DHCR24 SDC1 KTN1 DYNC1H1 MRPS18AP1 STX6
PIK3C2A DUSP16 SAFB UBE2H SLC38A1 SACK1B RP5-862P8.2 EPB41L4B KMT2D NUP153 DIAPH1 SELENOI YBX1 REPS1 OGDH EIF4G1 PITPNM3 ESRP2 ZNF462 AXIN1 MYC PPL CDS1 FOXK2 NET1
ST14 TASOR2 SEMA3F ARHGAP32 FAM110C USP7 VAV2 CEP170B FERMT1 SH3BP1 CD24 EIF4G2 RALGAPB GCN1 CNOT12 DTNB IRF6 SBF1 CAPRIN1 KDM7A PRPF8 MTMR3 CARD11 SERBP1 DEF6
URB1 AFF4 CELSR2 LIMK2 ARHGAP19 ETF1 PPP1R26 CRKL CLUH SRRM2 PHRF1 ACVR1B SMARCA4 SEMA4B LUZP1 KDM6A ARHGEF16 DAB2IP ARHGEF18 GTPBP1 KIAA0040 NDRG1 USP9X CNNM4 COL7A1
RGP1 CHD4 KLHL11 TNFRSF21 UPF1 RAP1GAP2 TRIP12 BICD2 ITGA3 CDK12 AC093162.5 PRKCI DOK7 TTLL12 DNAJC5 MCC TNS4 PLCH2 CYP2D8P TOP2B MINK1 MEX3C GAREM1 KLF13 CORO2A
RBM27 DDIT4 USP24 LAMB3 MYO5B PPIP5K1 GOLGA2P7 MKNK2 YME1L1 LGR4 PPP3R1 PTPN11 YAP1 LRPPRC XPO5 MICALL1 MYO1B PLCB3 NFE2L1 PLS1 HIVEP1 RFX7 PLEKHA8 JUP MYH9
BHLHE40 NUFIP2 XPO7 SLC7A5 IGF2R TFCP2L1 TAS2R6P TGFA MYO1E WWC1 GSK3B PRRC2A CDCP1 STRBP CELF1 RTKN ASXL2 SMCR8 PTGFRN PCDH1 MDN1 LAD1 AMOTL1 ZNF592 EPCAM
